Organism: Homo sapiens
Source: Harmonizome
Phenotype-causing gene mutations of human phenotypes from disease knowledgebases

ADA, ATM, BCL2, TAL1, TCL1A (non-hodgkin lymphoma; A lymphoma that is characterized as any kind of lymphoma except Hodgkin's lymphoma. (Human Disease Ontology, DOID_0060060))
CBLIF (absence of intrinsic factor; Absence of gastric intrinsic factor, which is normally produced by the parietal cells of the stomach, and is required for the absorption of vitamin B12. (Human Phenotype Ontology, HP_0005219))
LMX1B (aplasia/hypoplasia of the quadriceps; Absence or underdevelopment of the quadriceps muscle. (Human Phenotype Ontology, HP_0009787))
ACAD8, ACADM, ACADVL, CPT2, CTNS, HMGCL (decreased plasma carnitine; A decreased concentration of carnitine in the blood. (Human Phenotype Ontology, HP_0003234))
COL4A3, HSF4 (anterior polar cataract; A polar cataract that affects the anterior pole of the lens. (Human Phenotype Ontology, HP_0001134))
KIF22, NR5A1 (streaky metaphyseal sclerosis; The presence of streaks (bands) of abnormally increased density of metaphyseal bone. (Human Phenotype Ontology, HP_0005092))
CASP10, FAS, FASLG (increased number of cd4-/cd8- t cells expressing alpha/beta t-cell receptors)
COL2A1 (decreased cranial base ossification)
FTL (cavitation of the basal ganglia; The formation of small cavities in the tissue of the basal ganglia. (Human Phenotype Ontology, HP_0007007))
FGFR1 (frontal bone hypoplasia; Underdevelopment of the frontal bone. (Human Phenotype Ontology, HP_0005466))
GBA1, TGM1 (desquamation of skin soon after birth)
L1CAM (corticospinal tract hypoplasia)
SLC25A15 (abnormality of ornithine metabolism; Abnormality of a metabolism or concentration of ornithine. (Human Phenotype Ontology, HP_0012025))
CCT5, PNPLA6, POLG (atrophy/degeneration involving the spinal cord)
APC (congenital hypertrophy of retinal pigment epithelium; Sharply demarcated, congenital hyperpigmentation of thr retinal pigment epithelium. (Human Phenotype Ontology, HP_0007649))
MYH3, NF1, TNNI2, TNNT3, TPM2 (abnormality of the nasolabial region)
ANKH, GJA1 (club-shaped distal femur; An abnormal conformation of the femur that becomes gradually enlarged towards the distal end. This feature affects the distal femoral metaphysis and epiphysis. (Human Phenotype Ontology, HP_0006384))
PEX12, PEX16, PEX2 (very long chain fatty acid accumulation)
MLH1, MSH2 (benign gastrointestinal tract tumors)
GYS2, INSR (postprandial hyperglycemia; An increased concentration of glucose in the blood following a meal. (Human Phenotype Ontology, HP_0011998))
ARHGAP31 (aplasia cutis congenita on trunk or limbs; A developmental defect resulting in the congenital absence of skin on the trunk or the limbs. (Human Phenotype Ontology, HP_0007589))
LMNA (increased intraabdominal fat; An abnormal increase in the amount of intraabdominal fat tissue. (Human Phenotype Ontology, HP_0008993))
BFSP2, CRYAA (progressive cataract; A kind of cataract that progresses with age. (Human Phenotype Ontology, HP_0007834))
RAD50 (chromosomal breakage induced by ionizing radiation; Increased amount of chromosomal breaks in cultured blood lymphocytes or other cells induced by treatment with ionizing radiation. (Human Phenotype Ontology, HP_0010997))
FGF3 (aplasia of the inner ear; Absence of the inner ear due to a developmental defect. (Human Phenotype Ontology, HP_0011372))
GPC3 (submucous cleft lip; A cleft of the lip with overlying mucous membrane. (Human Phenotype Ontology, HP_0009101))
RNF168 (increased sensitivity to ionizing radiation; An abnormally increased sensitivity to the effects of ionizing radiation. (Human Phenotype Ontology, HP_0011133))
KCNJ1, SLC12A1 (renal juxtaglomerular cell hypertrophy/hyperplasia; Increased number and size of the juxtaglomerular cells. (Human Phenotype Ontology, HP_0000111))
COL11A1, VPS13B (macrodontia of permanent maxillary central incisor; Increased size of the maxillary central secondary incisor tooth. (Human Phenotype Ontology, HP_0000675))
RPS6KA3 (drumstick terminal phalanges; Rounding and broadening of the tufts of the distal phalanges. (Human Phenotype Ontology, HP_0006129))

Collection: HPO Gene-Disease Associations
